Set: sodium ion transport (GO:0006814)
Species: Drosophila melanogaster
Database: FlyEnrichr library GO Biological Process GeneRIF
Set type: genes linked to the term through PubMed papers that mention both

Genes (10):
Calx fray na Ncc69 Nha1 Nha2 SERCA unc79 unc80 Wnk
